Gene list: Post-Elongation Processing of Intron-Containing pre-mRNA
Species: Homo sapiens
Database: Harmonizome dataset Reactome Pathways 2014
Link: http://www.reactome.org/PathwayBrowser/#/R-HSA-112296
Set type: pathway

Genes (33):
- SRRM1 (serine and arginine repetitive matrix 1)
- SRSF9 (serine and arginine rich splicing factor 9)
- RBM8A (RNA binding motif protein 8A)
- SRSF5 (serine and arginine rich splicing factor 5)
- SRSF6 (serine and arginine rich splicing factor 6)
- RNPS1 (RNA binding protein with serine rich domain 1)
- NCBP2 (nuclear cap binding protein subunit 2)
- U2AF1 (U2 small nuclear RNA auxiliary factor 1)
- CLP1 (cleavage factor polyribonucleotide kinase subunit 1)
- CPSF7 (cleavage and polyadenylation specific factor 7)
- PCF11 (PCF11 cleavage and polyadenylation factor subunit)
- PABPN1 (poly(A) binding protein nuclear 1)
- ALYREF (Aly/REF export factor)
- CPSF2 (cleavage and polyadenylation specific factor 2)
- UPF3B (UPF3B regulator of nonsense mediated mRNA decay)
- CPSF3 (cleavage and polyadenylation specific factor 3)
- MAGOH (mago homolog, exon junction complex subunit)
- CSTF1 (cleavage stimulation factor subunit 1)
- SRSF2 (serine and arginine rich splicing factor 2)
- SRSF11 (serine and arginine rich splicing factor 11)
- CPSF1 (cleavage and polyadenylation specific factor 1)
- U2AF2 (U2 small nuclear RNA auxiliary factor 2)
- SRSF7 (serine and arginine rich splicing factor 7)
- NCBP1 (nuclear cap binding protein subunit 1)
- SRSF4 (serine and arginine rich splicing factor 4)
- NUDT21 (nudix hydrolase 21)
- CSTF2 (cleavage stimulation factor subunit 2)
- PAPOLA (poly(A) polymerase alpha)
- DHX38 (DEAH-box helicase 38)
- CSTF3 (cleavage stimulation factor subunit 3)
- SRSF1 (serine and arginine rich splicing factor 1)
- CDC40 (cell division cycle 40)
- SRSF3 (serine and arginine rich splicing factor 3)
